# autophagosome assembly

Organism: Homo sapiens
Source: miEAA, miRPathDB GO Biological process mature

microRNAs (7):
- hsa-miR-16-5p
- hsa-miR-424-5p
- hsa-miR-497-5p
- hsa-miR-17-5p
- hsa-miR-15a-5p
- hsa-miR-15b-5p
- hsa-miR-195-5p
